Organism: Rattus norvegicus
Source: Gene Ontology annotations
Aspect: biological process
Further genes annotated only to more specific terms: 458
Evidence codes: ISO sequence orthology; ISS sequence or structural similarity

Genes annotated directly (5):
- Casp8 (caspase 8): acts upstream of or within, ISO
- Pmp22 (peripheral myelin protein 22): acts upstream of or within, ISO
- Ppia (peptidylprolyl isomerase A): involved in, ISS; ISO
- Ppial4d (peptidylprolyl isomerase A (cyclophilin A)-like 4D): involved in, ISS; ISO
- Vhl (von Hippel-Lindau tumor suppressor): acts upstream of or within, ISO

GO term: regulation of apoptotic signaling pathway
Any process that modulates the frequency, rate or extent of apoptotic signaling pathway.
Identifier: GO:2001233
Synonyms: regulation of apoptotic signalling pathway
Parent terms: is a regulation of signal transduction; is a regulation of apoptotic process
Regulates: regulates apoptotic signaling pathway
Child terms with annotated genes: negative regulation of apoptotic signaling pathway (272); positive regulation of apoptotic signaling pathway (182); regulation of extrinsic apoptotic signaling pathway (180); regulation of intrinsic apoptotic signaling pathway (217)
